TTC442
Homo sapiens, Enrichr library DepMap CRISPR GeneDependency CellLines 2023

Set type: genes whose CRISPR knockout reduces the fitness of a cancer cell line
Resource: https://depmap.org/

Genes (361):
TLN1 LENG1 THAP12 FOSL1 CD2BP2 ARHGEF5 TUBD1 MRPS2 LRRC37A3 MPRIP CEP135 MRE11 INTS15 SPAG5 HNRNPA1L2 PSTK COQ5 COA7 ISCA1 MRPS27 GADD45GIP1 HSP90AB1 TSLIG3B FERMT2 EEFSEC
HSF1 ZNF124 SHOC2 MRPL22 COXFA4 TNPO1 PITRM1 LENG8 SFTA2 NXT1 LCE3A NSRP1 COX5B DHX35 GOLGA6D NDUFB8 VPS29 MICOS10 MRPL51 RMND1 BMPR1A BRCA1 NDUFA1 MRPL16 ERAL1
ACAD9 INTS14 ZEB2 FOXO3 LAGE3 UBB KDSR TMEM41B TXNRD1 SOWAHC CAMLG YME1L1 GOLGA8R TEN1 CDS2 HSD17B10 TEAD3 ERBB3 CWC25 RAC3 POLR1G USP1 ATP5MJ RRAGA TSLIG2
PIK3R4 DOLK CCNC ZNF468 GLRX3 UBE2S SAR1A INTS13 TFB1M THOC6 UBA5 TRMT10C TUFM RTN4IP1 SULT1A1 LRRC37A2 BAP1 ACSL3 OPA3 H2BC3 SERF2 NFE2L3 CEP85 NDUFS1 IGF1R
VCL OR4K1 COA5 ERCC6L C9orf78 NSUN4 NDUFS3 FAM50A ITGAV ZC3H3 MEAF6 PDCL DNAJB12 SEPSECS CCDC12 MMGT1 WARS2 HSD17B12 METTL1 MYO15A SLX9 KRTAP10-1 ARPP19 KRABD5 MTRF1L
METTL17 BCS1L ALX3 MRPL52 C19orf25 CDK6 ANAPC13 OXSM MED19 TECR KAT2A C16orf90 MRPS28 CEP152 NDUFB5 GFM1 ZNF208 UFL1 CXXC1 MEIOC TMEM167A MCMBP CCDC43 UQCRQ MECR
PSRC1 UFC1 ATXN10 OR8A1 NDUFV2 CHTF8 UNC45A DCTN1 IMMT IBA57 H3-3B ASCC3 SSBP1 MRPS35 ELOF1 FBXW9 KDM8 MIIP PIK3CA ERBB2 RRAGC HEXIM1 PRORP SPICE1 SRRM2
MRM2 CITED4 TAF1D TEFM SHC1 OST4 CDK5RAP3 C1QBP PDE12 SOCS3 MATR3 FARS2 WDR48 MRPL24 MRPL17 EIF5B GLRX5 CYP4F11 CNN2 AQP7 GOLT1B MRPL44 NUBPL ITGB1 USE1
TBL1XR1 MRPS25 MRPL28 JUN MED10 TADA2A YAP1 HNRNPA1 SETD5 SNRNP48 LMNB1 SNRPA DDX28 G6PD ZNF593 NUDT17 TFAP4 MBTPS2 GFM2 AIFM1 H3C11 ATPAF2 MRPL9 CROCC MRPL58
PRKRIP1 ARPC2 RSRC2 YJEFN3 SRD5A3 HCN2 ZNF91 CTDNEP1 NUP58 COQ7 LCN10 ZNF730 UBR5 NDUFA6 DOCK7 PNKP QRSL1 EPOP ELMO2 RARS2 NDUFA8 COX4I1 ARHGAP11A H2AC7 MYBL2
MRPL12 ILK MRPL13 COX6C BRD2 DIAPH3 PRPF39 RTTN CENPO PNISR UBA6 SEC23A PDK2 NARS2 NWD1 RTRAF DROSHA COX6B1 CENPP CHMP1A ATP5PF HAPLN2 WNT1 XYLT2 NDUFAF3
MICOS13 SMARCA4 PRDM10 VEZT EMC4 TRMT61A RPP25L PYURF AKTIP HIGD2A NFKBIE MRPL23 ATMIN POTEH LARS2 DPH6 MRPS15 ABRAXAS1 TBC1D28 ATP5MG DHX30 CA5A ANKRD11 MARCHF9 MRPS33
MRPL47 YEATS2 ECHS1 HCCS WDR86 SVBP ENSA RALBP1 UFM1 MRPS17 MRPL18 TPRKB MRPS30 EDC4 C18ORF21 INPP5K COQ2 NDUFB4 MRPS6 PET117 SLIRP MIMS1 ATP5PO MRPS18B SCRT1
DMAC1 NUDT16L1 ATP5MC1 TAF4 EXOC8 POT1 DPH1 DAXX ATP13A1 NDUFS2 RIC8A DDA1 CTAGE9 KRTAP5-3 IDH3A EIF4E2 TRUB2 TRMT6 NR2C2AP CPAMD8 UQCRB TAFAZZIN MRPS7 ZW10 SLC35G3
PET100 ORC3 CACNB3 ODR4 MRPS26 PTCD1 PTK2 EMC1 MRPL1 RNF40 LLPH
